Gene set: negative regulation of phosphorylation (GO:0042326)
Species: Caenorhabditis elegans
Database: WormEnrichr library GO Biological Process GeneRIF
Set type: genes linked to the term through PubMed papers that mention both

Genes (19):
- apa-2 (AP-2 complex subunit alpha)
- cat-2 (Biopterin-dependent aromatic amino acid hydroxylase family profile domain-containing protein;Tyrosine 3-monooxygenase)
- cdk-1 (Cyclin-dependent kinase 1)
- cep-1 (Transcription factor cep-1)
- cul-4 (Cullin-4)
- djr-1.1 (Glutathione-independent glyoxalase DJR-1.1)
- dpy-21 (Lysine-specific demethylase 9)
- egg-4 (Inactive protein-tyrosine phosphatase egg-4)
- egg-5 (Inactive protein-tyrosine phosphatase egg-5)
- egl-4 (cGMP-dependent protein kinase;cGMP-dependent protein kinase egl-4)
- flr-1 (amiloride-sensitive sodium channel family protein)
- flr-4 (Serine/threonine-protein kinase flr-4)
- fsn-1 (F-box/SPRY domain-containing protein 1)
- let-60 (Ras protein let-60)
- lgl-1 (Lethal giant larvae homologue 2 domain-containing protein)
- lin-1 (ETS domain-containing protein)
- mbk-2 (Dual specificity tyrosine-phosphorylation-regulated kinase mbk-2)
- ncap-1 (NECAP PHear domain-containing protein)
- odr-1 (guanylate cyclase)
